Gene list: Williams syndrome
Species: Homo sapiens
Database: Enrichr library Rare Diseases GeneRIF Gene Lists
Set type: genes associated with a disease
Resource: https://www.ncbi.nlm.nih.gov/gene/about-generif

Genes (262):
ABCG2, ACE2, ACP1, ADGRV1, ADRA1A, ADRB2, AGRN, ANK3, ANOS1, ARVCF, ATF4, B9D1, BAZ1B, BCL2L11, BCL7B, BDKRB2, BDNF, BRCA1, BUD23, CACNA1A, CAPN10, CAV1, CCL21, CCR2, CCR5,
CD163, CD5, CDC73, CDK13, CDKL5, CEP290, CFH, CFL1, CFTR, CHD4, CHRM3, CLCN4, CLCN5, CLDN3, CLDN4, CLIP2, CLOCK, CLPP, COLEC11, COMT, COQ8B, CRLF2, CRP, CTC1, CX3CL1,
CXCL12, CYP19A1, CYP21A2, CYP24A1, DBH, DCTN1, DDC, DEL22Q11.2, DEL7Q11.23, DICER1, DKK1, DLG1, DNAAF11, DNAJC21, DNMT3B, DOK7, DSP, DYNLT2B, DYRK1A, DYRK3, EBF1, EBF3, EFEMP2, EFNB1, ELN,
EMP2, ESR1, ESR2, ETV6, EXTL3, EYA1, EZH2, FAM20C, FANCA, FANCD2, FCGR2B, FGFR2, FLT3, FLVCR2, FMR1, FOXE3, FUS, GABRA1, GALNT17, GATA3, GDF6, GNB1L, GSK3B, GTF2I, GTF2IRD1,
GTF2IRD2, H2AX, HBA1, HDAC4, HIP1, HLA-A, HLA-B, HNF1B, HOXA13, HSD17B3, HSD17B4, HSPB1, IFIH1, IGF1, IL10, IL10RA, IL17A, IL1RN, IL6, INPP5B, IQCB1, IRS2, ITGA2, ITGA2B, ITGB1,
ITGB3, ITPR1, KCNH1, KCNH2, KCNJ10, KCNQ1, KLHL7, KRAS, LARS2, LEPR, LHX1, LIMK1, LIMK2, LOXL1, LPL, LRP5, LTA, MAGI2, MAOA, MAPT, MASP1, MBD5, MBL2, MCPH1, MDM2,
MECP2, MIR17HG, MIR4435-2HG, MSH2, MSH6, MUSK, MYO1C, MYO7A, NBN, NCF1, NEUROD1, NF1, NF2, NOD2, NOS2, NOS3, NOTCH1, NR3C1, NRG3, NSUN5, OCRL, ORAI1, PAK2, PAX6, PCDH15,
PCNA, PEX1, PEX6, PHOX2B, PI4KA, PICALM, PIEZO2, PIK3CD, PML, POT1, PRDM9, PRG2, PRKCA, PRKD1, PRKN, PRODH, PRPS1, PRX, PTCH1, QRFPR, RAB18, RAC2, RAG1, RAI1, RARA,
RB1, RCC1L, REN, RET, RETN, RMI2, RPSA, RUNX1, RUNX2, SCN1A, SCN5A, SDCCAG8, SERPINA1, SERPINE1, SHANK1, SHANK3, SHBG, SHOX, SIL1, SIRT1, SLC6A2, SLC6A3, SMAD4, SMARCA5, SMARCB1,
SMCHD1, SNX14, SOS1, SPDYE1, SPINK5, SSC4D, STAMBP, STIM1, STX1A, SUFU, TBX1, TCF3, TCF4, TCF7L2, TFAP2A, TGFB2, TMC1, TNF, TNFRSF1A, TP53, TRIM50, TRIM73, TRIM74, TRPA1, TRPC3,
TRPS1, TWNK, TXNL4A, UBE3A, USH2A, VDR, VPS33B, WHRN, WNT4, YWHAG, ZC4H2, ZMYND10
